# type II transforming growth factor beta receptor binding (GO:0005114)

Organism: Rattus norvegicus
Source: miEAA, GO Annotations indirect mature

microRNAs (2):
rno-miR-200a-3p, rno-miR-208a-3p
